ascospore wall beta-glucan biosynthetic process
Candidozyma auris, Gene Ontology annotations

The chemical reactions and pathways resulting in the formation of beta-glucans, compounds composed of glucose residues linked by beta-D-glucosidic bonds, found in the walls of ascospores.

Identifier: GO:0034412
Synonyms: ascospore wall beta-glucan anabolism; ascospore wall beta-glucan biosynthesis; ascospore wall beta-glucan formation; ascospore wall beta-glucan synthesis
Parent terms: is a ascospore wall beta-glucan metabolic process; is a fungal-type cell wall beta-glucan biosynthetic process
Aspect: biological process
Evidence codes: IEA electronic annotation

Genes annotated directly (1):
- PGA4 (1,3-beta-glucanosyltransferase): acts upstream of or within, IEA
